mitochondrial complex IV deficiency nuclear type 3
Mus musculus, Alliance of Genome Resources disease annotations

A COX deficiency, benign infantile mitochondrial myopathy that has material basis in homozygous or compound heterozygous mutation in the COX10 gene on chromosome 17p12.

Identifier: DOID:0070492
Synonyms: MC4DN3
Parent terms: is a autosomal recessive disease; is a COX deficiency, benign infantile mitochondrial myopathy
Evidence codes: IEA electronic annotation

Associated genes (1):
- Cox10 (heme A:farnesyltransferase cytochrome c oxidase assembly factor 10): implicated via orthology, IEA based on COX10 (Hsa)
